PMC9533694-MOL2-16-3410-s004.xlsx-Core Signature up-GDF15
Homo sapiens, Enrichr library Rummagene signatures

Study: PMC9533694
Set type: gene sets mined from supplementary tables of open-access papers
Resource: https://rummagene.com/

Labelled up (166):
TRIM2, FBN1, DCBLD2, PTPRM, MALL, GLRA3, CLCF1, LFNG, ITPRID2, B3GNT3, ALDH1A3, ALDH3A1, MVP, THRB, KRT13, CFAP92, AQP3, NTN4, EPB41L4A, PCDHB5, BHLHE41, LIF, LAMB3, TRIM38, BMPR1B,
PSG3, HS3ST5, TNFAIP2, ANKRD35, TMEM265, LAMC2, CEACAM5, KRT6A, SELL, IGFBP3, CAPN13, PPFIBP2, SH3PXD2A, ABLIM1, PPARG, RIPK4, KLF5, HDX, CEACAM1, ABTB3, LRIG3, HLA-DRB5, WLS, CAVIN1, TGFBI,
CRAT, PSG4, SULF1, GALNT18, ARHGAP26, PPP1R9A, CEMIP, KRT7, ADM, INHBA, RAP2B, SEMA5A, IGFBP5, MUC16, TMPRSS13, DUSP4, NDRG1, KRT6C, OAS1, SOX21, DTX4, ABCC4, LIPH, BTC, SMPD3,
NPR1, CEACAM7, PARP9, PSG9, KIAA0825, PSD3, MR1, SOX9, SIGLEC15, HLA-DQB1, FBN2, EFCAB6, BDKRB2, HLA-DRB3, CRYBG3, HLA-DRB1, RNF144B, PGM2L1, BCAS1, KRT15, ACP6, NRP2, CAPN9, CP, PLEKHG1,
CCPG1, CYLD, KRT81, GPC6, PCDHAC1, HLA-DRB4, ARRDC3, KIAA1549L, MUC5B, SCNN1A, COL17A1, ACSL1, IFIH1, DDIT4, BCL6, KRT6B, ELL2, LOXL1, GCNT1, TMPRSS4, PSG8, PARP14, WNT11, PSCA, CD109,
RAB27B, PARM1, ABCA1, SLC6A14, NFKBIZ, BIK, SAMD12, CCDC85A, TNFAIP3, ZNF462, FBXO32, LTBP2, YPEL2, ARRDC4, NDRG4, TCP11L2, HS6ST2, APOL6, GJA1, CEACAM6, RASGRP1, HLA-DQB2, PSG7, PSG1, SEMA3A,
HPGD, SPOCK1, SYT10, PLXNA2, CAPN2, PITX1, TNS4, S100A16, FUT9, PSG6, TXNIP, PRR15, CDKL4, S100A8, KRT4, TRAK1
